Organism: Homo sapiens
Source: Enrichr library DisGeNET
Set type: genes associated with a disease
Resource: https://www.disgenet.org

Genes (12):
CYP7B1 DDHD1 DDHD2 GBA2 PNPLA6 PQBP1 SPART SPG11 SPG27 SPG7 TECPR2 ZFYVE26

Gene set: Autosomal Recessive Hereditary Spastic Paraplegia
